Cell type: Pericytes, Heart
Species: Mus musculus
Database: singleCellBase
Papers: Single-Cell Transcriptome Analyses Reveal Endothelial cells Heterogeneity in Tumors and Changes following Antiangiogenic Treatment | Single-Cell Transcriptional Profiling Reveals Cellular Diversity and Intercommunication in the Mouse Heart | In situ transcriptome characteristics are lost following culture adaptation of adult cardiac stem cells | Pitx2 maintains mitochondrial function during regeneration to prevent myocardial fat deposition | Transcriptional heterogeneity of fibroblasts is a hallmark of the aging heart
Tissue: Heart

Markers, PMID 29449267 (2):
- Rgs5 (regulator of G-protein signaling 5)
- Des (desmin)

Markers, PMID 29346760 (2):
- P2ry14 (purinergic receptor P2Y, G-protein coupled, 14)
- Pdgfrb (platelet derived growth factor receptor, beta polypeptide)

Markers, PMID 30104715 (1):
- Pdgfrb (platelet derived growth factor receptor, beta polypeptide)

Markers, PMID 30143541 (1):
Trpc3

Markers, PMID 31723062 (34):
- 9530026P05Rik (RIKEN cDNA 9530026P05 gene)
- Abcc9 (ATP-binding cassette, sub-family C member 9)
- Adap2 (ArfGAP with dual PH domains 2)
- Adap2os (ArfGAP with dual PH domains 2, opposite strand)
- Adgrl3 (adhesion G protein-coupled receptor L3)
- Airn (antisense Igf2r RNA)
- Akap13 (A kinase anchor protein 13)
- Ano1 (anoctamin 1, calcium activated chloride channel)
- Apbb2 (amyloid beta precursor protein binding family B member 2)
- Arhgap26 (Rho GTPase activating protein 26)
- Arhgap42 (Rho GTPase activating protein 42)
- Arhgap6 (Rho GTPase activating protein 6)
- Art3 (ADP-ribosyltransferase 3)
- Aspn (asporin)
- Cacna2d1 (calcium channel, voltage-dependent, alpha2/delta subunit 1)
- Cacnb4 (calcium channel, voltage-dependent, beta 4 subunit)
- Cald1 (caldesmon 1)
- Chn1 (chimerin 1)
- Cobll1 (Cobl-like 1)
- Col4a1 (collagen, type IV, alpha 1)
- Cped1 (cadherin-like and PC-esterase domain containing 1)
- Creb3l2 (cAMP responsive element binding protein 3-like 2)
- Daam1 (dishevelled associated activator of morphogenesis 1)
- Dgkb (diacylglycerol kinase, beta)
- Dlc1 (deleted in liver cancer 1)
- Dock6 (dedicator of cytokinesis 6)
- Dtx3 (deltex 3, E3 ubiquitin ligase)
- Ebf1 (early B cell factor 1)
- Ebf2 (early B cell factor 2)
- Eif4g3 (eukaryotic translation initiation factor 4 gamma, 3)
- Epb41l2 (erythrocyte membrane protein band 4.1 like 2)
- Eps8 (EGFR pathway substrate 8)
- Farp1 (FERM, ARH/RhoGEF and pleckstrin domain protein 1)
- Ferm

Markers, PMID 31723062 (34):
- Chn1 (chimerin 1)
- Abcc9 (ATP-binding cassette, sub-family C member 9)
- Aspn (asporin)
- Dlc1 (deleted in liver cancer 1)
- Ebf1 (early B cell factor 1)
- Ferm
- Airn (antisense Igf2r RNA)
- Art3 (ADP-ribosyltransferase 3)
- Arhgap6 (Rho GTPase activating protein 6)
- Farp1 (FERM, ARH/RhoGEF and pleckstrin domain protein 1)
- Daam1 (dishevelled associated activator of morphogenesis 1)
- Dock6 (dedicator of cytokinesis 6)
- Dtx3 (deltex 3, E3 ubiquitin ligase)
- Akap13 (A kinase anchor protein 13)
- Arhgap42 (Rho GTPase activating protein 42)
- Creb3l2 (cAMP responsive element binding protein 3-like 2)
- Cald1 (caldesmon 1)
- Eif4g3 (eukaryotic translation initiation factor 4 gamma, 3)
- 9530026P05Rik (RIKEN cDNA 9530026P05 gene)
- Eps8 (EGFR pathway substrate 8)
- Adgrl3 (adhesion G protein-coupled receptor L3)
- Cobll1 (Cobl-like 1)
- Dgkb (diacylglycerol kinase, beta)
- Adap2 (ArfGAP with dual PH domains 2)
- Adap2os (ArfGAP with dual PH domains 2, opposite strand)
- Ebf2 (early B cell factor 2)
- Col4a1 (collagen, type IV, alpha 1)
- Apbb2 (amyloid beta precursor protein binding family B member 2)
- Arhgap26 (Rho GTPase activating protein 26)
- Epb41l2 (erythrocyte membrane protein band 4.1 like 2)
- Ano1 (anoctamin 1, calcium activated chloride channel)
- Cped1 (cadherin-like and PC-esterase domain containing 1)
- Cacna2d1 (calcium channel, voltage-dependent, alpha2/delta subunit 1)
- Cacnb4 (calcium channel, voltage-dependent, beta 4 subunit)
